Organism: Homo sapiens
Source: CellMarker 2.0
Tissue: Skin
Condition: Cutaneous γδ T cell lymphoma

Marker genes (3):
- perforin: experiment (PMID 32286303)
- TIA1 (TIA1 cytotoxic granule associated RNA binding protein): reported as TIA-1; experiment (PMID 32286303)
- granzyme B: experiment (PMID 32286303)

Cell type: Cytotoxic T cell, Skin, Cutaneous γδ T cell lymphoma
Cell Ontology: CL:0000910
Papers: Cellular origins and genetic landscape of cutaneous gamma delta T cell lymphomas. Nature communications 2020 (PMID 32286303)
